Disease: Treacher Collins syndrome
Species: Xenopus laevis
Database: Alliance of Genome Resources disease annotations
Description: A syndrome that is characterized by bilateral and symmetric downslanting palpebral fissures, malar hypoplasia, micrognathia, and external ear abnormalities.
Identifier: DOID:2908
Synonyms: Franceschetti syndrome; Mandibulofacial Dysostosis (MFD1); MFD1; TCS
Parent terms: is a autosomal dominant disease; is a syndrome; is a Mandibulofacial Dysostosis
Child terms with annotated genes: Treacher Collins syndrome 1 (1); Treacher Collins syndrome 2 (1); Treacher Collins syndrome 3 (1); Treacher Collins syndrome 4 (1)
Evidence codes: IEA electronic annotation

Associated genes (1):
- tcof1.S (Treacher Collins-Franceschetti syndrome 1 S homeolog): implicated via orthology, IEA based on TCOF1 (Hsa)

Further genes annotated to more specific terms (3):
polr1b.L polr1c.L polr1d.2.L
